Organism: Homo sapiens
Source: Enrichr library huMAP
Set type: proteins that physically interact with the named protein or belong to its complex
Resource: http://proteincomplexes.org/

Genes (16):
TUFM RPL7 ATP5PO MOGS RPS9 UQCRC2 PRKCSH RPLP2 RPL14 RPL10A YBX1 GANAB RPL22 RPS3A RPS3 RPL13

Set: CANX
